# allantoinase activity

Organism: Xenopus tropicalis
Source: Gene Ontology annotations
Aspect: molecular function
Evidence codes: IBA biological aspect of ancestor; IEA electronic annotation

Catalysis of the reaction: allantoin + H2O = allantoate.

Genes annotated directly (2):
- LOC100498039: enables, IBA
- XB5950266 (allantoinase, mitochondrial-like): enables, IEA; IBA

Identifier: GO:0004038
Parent terms: is a hydrolase activity, acting on carbon-nitrogen (but not peptide) bonds, in cyclic amides
